Organism: Rattus norvegicus
Source: Gene Ontology annotations
Aspect: molecular function
Evidence codes: IEA electronic annotation; ISO sequence orthology; ISS sequence or structural similarity

Genes annotated directly (7):
- Ythdc2 (YTH N6-methyladenosine RNA binding protein C2): enables, IEA; ISO
- Dhx38 (DEAH-box helicase 38): enables, IEA
- Dhx16 (DEAH-box helicase 16): enables, IEA
- Ddx39b (DExD-box helicase 39B): enables, ISO
- Ddx11 (DEAD/H-box helicase 11): enables, ISO
- Dhx8 (DEAH-box helicase 8): enables, IEA
- Ighmbp2 (immunoglobulin mu DNA binding protein 2): enables, ISS; ISO

Further genes annotated to more specific terms (70):
AC105531.1, Aqr, Ddx1, Ddx10, Ddx17, Ddx18, Ddx19a, Ddx19b, Ddx20, Ddx21, Ddx24, Ddx25, Ddx27, Ddx28, Ddx3, Ddx31, Ddx39a, Ddx3x, Ddx3y, Ddx4, Ddx41, Ddx41l1, Ddx42, Ddx43, Ddx46,
Ddx47, Ddx49, Ddx5, Ddx50, Ddx51, Ddx52, Ddx54, Ddx55, Ddx56, Ddx59, Ddx6, Dhx15, Dhx29, Dhx30, Dhx32, Dhx33, Dhx34, Dhx35, Dhx36, Dhx40, Dhx57, Dhx58, Dhx9, Eif4a1, Eif4a2,
Eif4a3, Fancm, G3bp1, Helz, Helz2, Ifih1, LOC100912568, Mov10, Mov10l1, Mtrex, Pif1, Rad54l2, Rig1, Setx, Skic2, Snrnp200, Supv3l1, Tdrd12, Tdrd9, Upf1

GO term: ATP-dependent activity, acting on RNA
Catalysis of the reaction: ATP + H2O = ADP + phosphate; this reaction requires the presence of RNA, and it drives another reaction.
Identifier: GO:0008186
Synonyms: ATPase activity, acting on RNA; ATPase, acting on RNA; RNA-dependent adenosinetriphosphatase activity; RNA-dependent ATPase activity
Parent terms: is a ATP-dependent activity
Child terms with annotated genes: RNA helicase activity (73); DNA/RNA helicase activity (7)
